membrane repolarization
Macaca mulatta, Gene Ontology annotations

The process in which ions are transported across a membrane such that the membrane potential changes in the repolarizing direction, toward the steady state potential. For example, the repolarization during an action potential is from a positive membrane potential towards a negative resting potential.

Identifier: GO:0086009
Parent terms: is a regulation of membrane potential
Child terms with annotated genes: membrane repolarization during action potential (13); cardiac muscle cell membrane repolarization (13)
Aspect: biological process
Evidence codes: IEA electronic annotation

Genes annotated directly: involved in, IEA (11):
- KCND3 (potassium voltage-gated channel subfamily D member 3)
- ATP1B3 (ATPase Na+/K+ transporting subunit beta 3)
- SLC24A4 (solute carrier family 24 member 4)
- KCNQ1 (potassium voltage-gated channel subfamily Q member 1)
- ATP1B2 (ATPase Na+/K+ transporting subunit beta 2)
- KCND2 (potassium voltage-gated channel subfamily D member 2)
- KCNIP2 (potassium voltage-gated channel interacting protein 2)
- MRPS6 (mitochondrial ribosomal protein S6)
- ATP1A1 (ATPase Na+/K+ transporting subunit alpha 1)
- ATP1B1 (ATPase Na+/K+ transporting subunit beta 1)
- KCNH2 (potassium voltage-gated channel subfamily H member 2)

Further genes annotated to more specific terms (10):
DLG1 KCNA1 KCNA5 KCNE3 KCNE4 KCNE5 KCNH6 KCNJ2 KCNJ5 KCNJ8
